Organism: Gallus gallus
Source: Gene Ontology annotations
Aspect: molecular function
Evidence codes: IEA electronic annotation

Genes annotated directly (1):
- DDX5 (DEAD-box helicase 5): enables, IEA

GO term: MH2 domain binding
Binding to a MH2 (MAD homology 2) protein domain. The MH2 domain is found at the carboxy-terminus of MAD related proteins such as Smads. The MH2 domain mediates interaction with a wide variety of proteins and provides specificity and selectivity to Smad function and also is critical for mediating interactions in Smad oligomers.
Identifier: GO:0035500
Synonyms: MAD homology 2 domain binding
Parent terms: is a protein domain specific binding
